CD80 biosynthetic process (GO:0035780)
Homo sapiens, miEAA, GO Annotations indirect mature

microRNAs (2):
hsa-miR-215-5p, hsa-miR-192-5p
